failure to hatch WBPhenotype:0000351
Caenorhabditis elegans, WormEnrichr library RNAi Phenotypes WormBase 2018

Set type: genes associated with a phenotype

Genes (37):
- arp-1 (Actin)
- ppfr-4 (Serine/threonine-protein phosphatase 4 regulatory subunit ppfr-4)
- rpb-5 (DNA-directed RNA polymerases I, II, and III subunit RPABC1)
- pph-4.1 (Serine/threonine-protein phosphatase 4 catalytic subunit 1)
- fat-2 (Delta(12) fatty acid desaturase fat-2;Fatty acid desaturase)
- dapk-1 (Death-associated protein kinase dapk-1;non-specific serine/threonine protein kinase)
- ify-1 (Securin-like protein)
- Y39G10AR.11 (TPR_MLP1_2 domain-containing protein)
- unc-45 (UNC-45/Cro1/She4 central domain-containing protein)
- gsk-3 (Glycogen synthase kinase-3)
- puf-7 (Pumilio domain-containing protein 7)
- mdt-15 (Mediator of RNA polymerase II transcription subunit 15)
- cogc-1 (Conserved oligomeric Golgi complex subunit 1)
- tbg-1 (Tubulin gamma chain)
- gna-1 (Glucosamine 6-phosphate N-acetyltransferase)
- oac-39 (Acyl_transf_3 domain-containing protein;Nose resistant-to-fluoxetine protein N-terminal domain-containing protein)
- pold-1 (DNA polymerase delta catalytic subunit)
- sel-8 (Protein lag-3)
- ppfr-2 (Protein Phosphatase Four Regulatory subunit)
- nhr-60 (Nuclear hormone receptor family member nhr-60)
- ppfr-1 (Serine/threonine-protein phosphatase 4 regulatory subunit 1)
- F25B3.5 (uncharacterized protein)
- puf-6 (Pumilio domain-containing protein 6)
- rad-51 (DNA repair protein RAD51 homolog)
- hlh-29 (BHLH domain-containing protein)
- pcyt-2.1 (IstB_IS21 domain-containing protein;ethanolamine-phosphate cytidylyltransferase;uncharacterized protein)
- gspd-1 (Glucose-6-phosphate 1-dehydrogenase)
- pkc-3 (Protein kinase C-like 3)
- mex-3 (Growth-regulating factor;K Homology domain-containing protein)
- drh-3 (Helicase ATP-binding domain-containing protein)
- mel-26 (Protein maternal effect lethal 26;Protein roadkill)
- pph-4.2 (Serine/threonine-protein phosphatase 4 catalytic subunit 2)
- rnt-1 (Runt-related transcription factor rnt-1)
- ooc-5 (Torsin-like protein)
- puf-5 (Pumilio domain-containing protein 5)
- hlh-28 (BHLH domain-containing protein)
- EEED8.3 (lipocalin/fatty-acid binding family protein)
